# cerebral infarction

Organism: Homo sapiens
Source: Alliance of Genome Resources disease annotations
Evidence codes: IAGP association of genotype and phenotype; IDA direct assay; IEA electronic annotation; IEP expression pattern; IMP mutant phenotype

A cerebrovascular disease that is characterized by an area of necrotic tissue in the brain resulting from a blockage or narrowing in the arteries supplying blood and oxygen to the brain.

Associated genes (83):
- A2M (alpha-2-macroglobulin): marker, IEP PMID:28266892
- ACE (angiotensin I converting enzyme): implicated, IAGP PMID:11596779
- ADORA1 (adenosine A1 receptor): implicated via orthology, IEA based on Adora1 (Rno)
- AGER (advanced glycosylation end-product specific receptor): marker, IEP PMID:23288172
- AGXT2 (alanine--glyoxylate aminotransferase 2): implicated, IAGP PMID:26984639
- ALOX5AP (arachidonate 5-lipoxygenase activating protein): implicated, IAGP
- ANG (angiogenin): marker, IEP PMID:17823536
- ANXA1 (annexin A1): marker via orthology, IEA based on Anxa1 (Rno)
- APOA5 (apolipoprotein A5): implicated, IAGP PMID:19107359
- APOB (apolipoprotein B): marker, IEP PMID:2352345
- APOE (apolipoprotein E): implicated, IAGP PMID:17016617
- APP (amyloid beta precursor protein): marker, IEP PMID:1677459
- BAX (BCL2 associated X, apoptosis regulator): marker via orthology, IEA based on Bax (Rno)
- BCL2 (BCL2 apoptosis regulator): marker via orthology, IEA based on Bcl2 (Rno)
- BHMT (betaine--homocysteine S-methyltransferase): implicated, IAGP PMID:20458436
- BRINP3 (BMP/retinoic acid inducible neural specific 3): marker, IEP PMID:26717922
- CARTPT (CART prepropeptide): implicated via orthology, IEA based on Cartpt (Rno)
- CBS (cystathionine beta-synthase): implicated, IAGP PMID:20458436
- EPHX2 (epoxide hydrolase 2): implicated via orthology, IEA based on Ephx2 (Rno)
- F2 (coagulation factor II, thrombin): implicated, IAGP
- F5 (coagulation factor V): implicated, IAGP
- F7 (coagulation factor VII): implicated, IDA PMID:21998055 | marker, IEP PMID:14733777
- FOLH1 (folate hydrolase 1): implicated, IAGP PMID:20458436
- G6PD (glucose-6-phosphate dehydrogenase): marker via orthology, IEA based on G6pd (Rno)
- GCH1 (GTP cyclohydrolase 1): implicated via orthology, IEA based on Gch1 (Rno) | implicated, IAGP PMID:21963893; IAGP PMID:21181356
- GPX3 (glutathione peroxidase 3): implicated, IAGP PMID:17122425; IAGP PMID:25126700; IAGP PMID:20946167
- GRIN1 (glutamate ionotropic receptor NMDA type subunit 1): implicated, IDA PMID:23723305
- GSN (gelsolin): marker, IEP PMID:21481565
- H19 (H19 imprinted maternally expressed transcript): marker, IEP PMID:36453417 | implicated, IAGP PMID:28203482; IAGP PMID:33541284
- HIF1A (hypoxia inducible factor 1 subunit alpha): marker, IEP PMID:34708885
- HLA-A (major histocompatibility complex, class I, A): implicated, IAGP PMID:24767290
- HLA-B (major histocompatibility complex, class I, B): implicated, IAGP PMID:24767290
- HLA-DRB1 (major histocompatibility complex, class II, DR beta 1): implicated, IAGP PMID:24767290
- HMGB1 (high mobility group box 1): marker, IEP PMID:23288172
- HNF1A (HNF1 homeobox A): implicated, IAGP PMID:28035729
- ICAM1 (intercellular adhesion molecule 1): marker via orthology, IEA based on Icam1 (Rno)
- IFNB1 (interferon beta 1): implicated, IAGP PMID:31810024 | implicated via orthology, IEA based on Ifnb1 (Rno)
- IL18 (interleukin 18): marker via orthology, IEA based on Il18 (Rno)
- IL2 (interleukin 2): marker, IEP PMID:8586980
- ITGA9 (integrin subunit alpha 9): implicated, IAGP PMID:21764681
- ITGAM (integrin subunit alpha M): marker, IEP PMID:31355307
- KALRN (kalirin RhoGEF kinase): implicated, IAGP PMID:25917671; IAGP PMID:20107840; IAGP PMID:28706949
- KCNN4 (potassium calcium-activated channel subfamily N member 4): implicated, IMP PMID:29037241
- LIPG (lipase G, endothelial type): implicated, IAGP PMID:17016617
- LPA (lipoprotein(a)): marker, IEP PMID:1440702; IEP PMID:12894903
- LTA (lymphotoxin alpha): implicated, IAGP PMID:14593215
- LTC4S (leukotriene C4 synthase): implicated, IAGP PMID:19280718
- MAP2 (microtubule associated protein 2): implicated via orthology, IEA based on Map2 (Rno)
- MAP3K5 (mitogen-activated protein kinase kinase kinase 5): implicated via orthology, IEA based on Map3k5 (Rno)
- MIR145 (microRNA 145): marker, IEP PMID:22370881
- MIR21 (microRNA 21): marker via orthology, IEA based on Mir21 (Rno)
- MIR210 (microRNA 210): marker, IEP PMID:21622133; IEP PMID:34708885
- MIR223 (microRNA 223): marker via orthology, IEA based on Mir223 (Rno)
- MIR30A (microRNA 30a): marker via orthology, IEA based on Mir30a (Rno)
- MIR383 (microRNA 383): marker via orthology, IEA based on Mir383 (Rno)
- MIR494 (microRNA 494): marker, IEP PMID:32239566
- MTHFR (methylenetetrahydrofolate reductase): implicated, IAGP PMID:10929044
- MTR (5-methyltetrahydrofolate-homocysteine methyltransferase): implicated, IAGP PMID:20458436
- MYRF (myelin regulatory factor): implicated, IAGP PMID:36193932
- NDUFA13 (NADH:ubiquinone oxidoreductase subunit A13): marker via orthology, IEA based on Ndufa13 (Rno)
- NPY (neuropeptide Y): marker via orthology, IEA based on Npy (Rno)
- NR1H3 (nuclear receptor subfamily 1 group H member 3): implicated, IAGP PMID:21903943
- NTRK2 (neurotrophic receptor tyrosine kinase 2): implicated, IAGP PMID:33209049
- PARK7 (Parkinsonism associated deglycase): implicated, IMP PMID:18003894
- PDX1 (pancreatic and duodenal homeobox 1): implicated, IAGP PMID:18506375
- PHACTR1 (phosphatase and actin regulator 1): implicated, IAGP PMID:23042660
- PLA2G7 (phospholipase A2 group VII): marker, IEP PMID:18201705
- PON1 (paraoxonase 1): implicated, IAGP PMID:10729395
- PON2 (paraoxonase 2): implicated, IAGP PMID:20458436
- PROS1 (protein S): implicated, IAGP PMID:21172841
- PTGIS (prostaglandin I2 synthase): implicated, IAGP PMID:11130769; IAGP PMID:28478978; IAGP PMID:28108096 | implicated via orthology, IEA based on Ptgis (Rno)
- RBP4 (retinol binding protein 4): marker, IEP PMID:30038059; IEP PMID:30030781; IEP PMID:19846170
- SERPINE1 (serpin family E member 1): implicated via orthology, IEA based on Serpine1 (Rno)
- SERPING1 (serpin family G member 1): implicated, IDA PMID:10446335
- SLC6A1 (solute carrier family 6 member 1): marker via orthology, IEA based on Slc6a1 (Rno)
- SOS1 (SOS Ras/Rac guanine nucleotide exchange factor 1): marker, IEP PMID:35041140
- TBXAS1 (thromboxane A synthase 1): implicated, IAGP PMID:19403042
- THBD (thrombomodulin): implicated, IAGP PMID:15574195
- TNF (tumor necrosis factor): implicated, IAGP PMID:16173529
- TNFRSF11B (TNF receptor superfamily member 11b): marker, IEP PMID:19895657
- TOMM40 (translocase of outer mitochondrial membrane 40): implicated, IAGP PMID:26171154
- TYMS (thymidylate synthetase): implicated, IAGP PMID:20458436
- VIM (vimentin): marker via orthology, IEA based on Vim (Rno)

Further genes annotated to more specific terms (139):
- ABCC8 (ATP binding cassette subfamily C member 8)
- ACE2 (angiotensin converting enzyme 2)
- AGT (angiotensinogen)
- AIFM1 (apoptosis inducing factor mitochondria associated 1)
- AK1 (adenylate kinase 1)
- ALB (albumin)
- AP2B1 (adaptor related protein complex 2 subunit beta 1)
- APAF1 (apoptotic peptidase activating factor 1)
- AQP4 (aquaporin 4)
- ARC (activity regulated cytoskeleton associated protein)
- BAD (BCL2 associated agonist of cell death)
- BCAN (brevican)
- BDNF (brain derived neurotrophic factor)
- BECN1 (beclin 1)
- BNIP3 (BCL2 interacting protein 3)
- BNIP3L (BCL2 interacting protein 3 like)
- C1QTNF6 (C1q and TNF related 6)
- C3 (complement C3)
- CALCA (calcitonin related polypeptide alpha)
- CAMK2A (calcium/calmodulin dependent protein kinase II alpha)
- CASP3 (caspase 3)
- CASP6 (caspase 6)
- CASP9 (caspase 9)
- CD86 (CD86 molecule)
- CLDN5 (claudin 5)
- CREB1 (cAMP responsive element binding protein 1)
- CRH (corticotropin releasing hormone)
- CRP (C-reactive protein)
- CRTC1 (CREB regulated transcription coactivator 1)
- CSF3 (colony stimulating factor 3)
- CXCL10 (C-X-C motif chemokine ligand 10)
- CXCR3 (C-X-C motif chemokine receptor 3)
- CYP2E1 (cytochrome P450 family 2 subfamily E member 1)
- DICER1 (dicer 1, ribonuclease III)
- DNMT3A (DNA methyltransferase 3 alpha)
- DYNLL1 (dynein light chain LC8-type 1)
- EGR1 (early growth response 1)
- EGR2 (early growth response 2)
- EGR4 (early growth response 4)
- EIF2S1 (eukaryotic translation initiation factor 2 subunit alpha)
- ELANE (elastase, neutrophil expressed)
- EPCAM (epithelial cell adhesion molecule)
- EPHB2 (EPH receptor B2)
- EPN1 (epsin 1)
- EPO (erythropoietin)
- ERCC6 (ERCC excision repair 6, chromatin remodeling factor)
- F12 (coagulation factor XII)
- FADD (Fas associated via death domain)
- FGF2 (fibroblast growth factor 2)
- GAP43 (growth associated protein 43)
- GAPDH (glyceraldehyde-3-phosphate dehydrogenase)
- GDNF (glial cell derived neurotrophic factor)
- GHRL (ghrelin and obestatin prepropeptide)
- GHSR (growth hormone secretagogue receptor)
- GLUL (glutamate-ammonia ligase)
- GRIN2A (glutamate ionotropic receptor NMDA type subunit 2A)
- GRIN2B (glutamate ionotropic receptor NMDA type subunit 2B)
- GRIN3A (glutamate ionotropic receptor NMDA type subunit 3A)
- GRIN3B (glutamate ionotropic receptor NMDA type subunit 3B)
- GRPEL1 (GrpE like 1, mitochondrial)
- GSK3B (glycogen synthase kinase 3 beta)
- HAMP (hepcidin antimicrobial peptide)
- HAS2 (hyaluronan synthase 2)
- HDAC4 (histone deacetylase 4)
- HDAC5 (histone deacetylase 5)
- HDAC9 (histone deacetylase 9)
- HMOX1 (heme oxygenase 1)
- HP (haptoglobin)
- HPR (haptoglobin-related protein)
- HSPA4 (heat shock protein family A (Hsp70) member 4)
- HTRA1 (HtrA serine peptidase 1)
- HTRA2 (HtrA serine peptidase 2)
- HVCN1 (hydrogen voltage gated channel 1)
- IL13 (interleukin 13)
- IL1B (interleukin 1 beta)
- IL1RN (interleukin 1 receptor antagonist)
- IL4 (interleukin 4)
- IL5 (interleukin 5)
- IL6 (interleukin 6)
- IREB2 (iron responsive element binding protein 2)
- IRF4 (interferon regulatory factor 4)
- LIG3 (DNA ligase 3)
- MAG (myelin associated glycoprotein)
- MAPK1 (mitogen-activated protein kinase 1)
- MAPK3 (mitogen-activated protein kinase 3)
- MAPT (microtubule associated protein tau)
- MIR107 (microRNA 107)
- MIR140 (microRNA 140)
- MIR29B1 (microRNA 29b-1)
- MMP9 (matrix metallopeptidase 9)
- MT3 (metallothionein 3)
- MTOR (mechanistic target of rapamycin kinase)
- NAE1 (NEDD8 activating enzyme E1 subunit 1)
- NAMPT (nicotinamide phosphoribosyltransferase)
- NCAM1 (neural cell adhesion molecule 1)
- NFE2L2 (NFE2 like bZIP transcription factor 2)
- NFKBIA (NFKB inhibitor alpha)
- NGF (nerve growth factor)
- NGFR (nerve growth factor receptor)
- NOD2 (nucleotide binding oligomerization domain containing 2)
- NOS2 (nitric oxide synthase 2)
- NOTCH3 (notch receptor 3)
- NOX1 (NADPH oxidase 1)
- NQO1 (NAD(P)H quinone dehydrogenase 1)
- NRG1 (neuregulin 1)
- OGG1 (8-oxoguanine DNA glycosylase)
- PARP1 (poly(ADP-ribose) polymerase 1)
- PAWR (pro-apoptotic WT1 regulator)
- PDGFRA (platelet derived growth factor receptor alpha)
- PDGFRB (platelet derived growth factor receptor beta)
- PLAT (plasminogen activator, tissue type)
- POLB (DNA polymerase beta)
- PRKCG (protein kinase C gamma)
- PTPRZ1 (protein tyrosine phosphatase receptor type Z1)
- RBFOX3 (RNA binding fox-1 homolog 3)
- RGMA (repulsive guidance molecule BMP co-receptor a)
- RPL28 (ribosomal protein L28)
- RUNX1 (RUNX family transcription factor 1)
- S100B (S100 calcium binding protein B)
- SERPINF1 (serpin family F member 1)
- SHH (sonic hedgehog signaling molecule)
- SIRT1 (sirtuin 1)
- SLC12A2 (solute carrier family 12 member 2)
- SLC1A2 (solute carrier family 1 member 2)
- SLC2A1 (solute carrier family 2 member 1)
- SLC9A1 (solute carrier family 9 member A1)
- SLPI (secretory leukocyte peptidase inhibitor)
- SMO (smoothened, frizzled class receptor)
- SNAP91 (synaptosome associated protein 91)
- SOD1 (superoxide dismutase 1)
- TGFB1 (transforming growth factor beta 1)
- TH (tyrosine hydroxylase)
- TLR2 (toll like receptor 2)
- TLR4 (toll like receptor 4)
- TNFRSF1A (TNF receptor superfamily member 1A)
- TREM1 (triggering receptor expressed on myeloid cells 1)
- UPP1 (uridine phosphorylase 1)
- VEGFA (vascular endothelial growth factor A)
- XRCC1 (X-ray repair cross complementing 1)

Identifier: DOID:3526
Synonyms: AIS; anterior choroidal artery infarction; arterial ischemic stroke; Cerebral infarct; cerebral infarctions; cerebral ischemic stroke
Parent terms: is a brain infarction
Child terms with annotated genes: autosomal recessive cerebral arteriopathy with subcortical infarcts and leukoencephalopathy 1 (1); autosomal recessive cerebral arteriopathy with subcortical infarcts and leukoencephalopathy 2 (1); middle cerebral artery infarction (154)
